regulation of actin filament bundle assembly
Nakaseomyces glabratus CBS 138, Gene Ontology annotations

Any process that modulates the frequency, rate or extent of the assembly of actin filament bundles.

Identifier: GO:0032231
Synonyms: regulation of actin cable assembly
Parent terms: is a regulation of cellular component biogenesis; is a regulation of actin filament organization
Regulates: regulates actin filament bundle assembly
Aspect: biological process
Evidence codes: IEA electronic annotation

Genes annotated directly (1):
- CAGL0K10318g: acts upstream of or within, IEA
